GOBP_REGULATION_OF_T_HELPER_17_CELL_DIFFERENTIATION
Mus musculus, MSigDB 2026.2.Mm, GO biological process

regulation of T-helper 17 cell differentiation

Exact source: GO:2000319

Members (28):
Il2 Rc3h2 Nlrp3 Ep300 Foxp3 Ascl2 Il23a Opa1 Cd69 Loxl3 Nfkbid Mir326 Stat5a Malt1 Tbx21 Il4 Nfkbiz Jak3 Rc3h1 Brd2 Lgals1 Pf4 Zc3h12a Smad7 Tnfsf18
Zbtb7b Mir301 Brd4
